Disease: Acute myeloid leukemia FAB-M6
Species: Homo sapiens
Database: DisGeNET, curated associations
UMLS: C2930976
Class: Disease or Syndrome

Associated genes (8):
- FLT3 (fms related receptor tyrosine kinase 3): score 0.30; CTD; 1 papers
- HOXB9 (homeobox B9): score 0.30; CTD; 1 papers
- KMT2A (lysine methyltransferase 2A): score 0.30; CTD; 1 papers
- NPM1 (nucleophosmin 1): score 0.30; CTD; 1 papers
- NUP98 (nucleoporin 98 and 96 precursor): score 0.30; CTD; 1 papers
- RB1 (RB transcriptional corepressor 1): score 0.30; CTD; 1 papers
- TP53 (tumor protein p53): score 0.30; CTD; 1 papers
- DDX41 (DEAD-box helicase 41): score 0.30; CTD; 1 papers
